# decreased susceptibility to hepatic steatosis

Organism: Mus musculus
Source: Mouse Genome Informatics, Mammalian Phenotype annotations of single-gene genotypes

less likely than normal to develop hepatic steatosis

Genes whose perturbation gives this phenotype (10):
- Dnajc15 (DnaJ heat shock protein family (Hsp40) member C15): Dnajc15<Gt(RRN226)Byg>/Dnajc15<Gt(RRN226)Byg> PMID:23530063
- Plin2 (perilipin 2): Plin2<tm1Chan>/Plin2<tm1Chan> PMID:16428458
- Noct (nocturnin): Noct<tm1Bjc>/Noct<tm1Bjc> PMID:17517647
- Prkar2b (protein kinase, cAMP dependent regulatory, type II beta): Prkar2b<tm3Gsm>/Prkar2b<tm3Gsm> PMID:23569242
- Lep (leptin): Lep<ob>/Lep<ob> PMID:23864684
- Arrdc3 (arrestin domain containing 3): Arrdc3<Gt(CSE151)Byg>/Arrdc3<Gt(CSE151)Byg> PMID:21982743
- Tlr2 (toll-like receptor 2): Tlr2<tm1Kir>/Tlr2<tm1Kir> PMID:20407745
- Mogat2 (monoacylglycerol O-acyltransferase 2): Mogat2<tm1Far>/Mogat2<tm1Far> PMID:19287392
- Mfsd2a (MFSD2 lysolipid transporter A, lysophospholipid): Mfsd2a<tm1Dls>/Mfsd2a<tm1Dls> PMID:23209793
- Cnpy2 (canopy FGF signaling regulator 2): Cnpy2<tm1.2Zhli>/Cnpy2<tm1.2Zhli> PMID:28869608

Further genes annotated to more specific terms (82):
Acot13, Mark2, Uts2, Mark3, Pklr, Ccar2, C1qtnf5, Arv1, Tsc22d3, Mstn, Rcan2, Gatm, Trpv1, Abcg1, Slc16a13, Trim72, Hif1an, Gcgr, Lncenc1, Creld2, Cnot6l, Gm16364, Crbn, Sik3, Jund,
Soat2, Ccdc3, Ffar1, Dusp1, Prkab1, C3, Sra1, Socs2, Ticam1, Leprot, Cnot3, Ccl2, Mpzl3, Pnrc2, Ccdc92, Maf1, Adig, Pparg, Dgat1, Sgms2, Mirc54, Akt1, Lyplal1, Zbtb22, Mir378a,
Npc1l1, Creb3, Mapk8ip1, Cav1, Ppp1r3g, Crtc3, Ms4a7, Or12d17, Cidec, Adam29, Tchp, Igf2bp2, Trpc4ap, Scd1, Stard10, Hspa12a, Nr2c2, Mirc13, Clic5, Foxo6, G0s2, Ncor2, Adcy3, Irx3, Ncoa3,
Col1a1, Trim24, Sertad2, Pask, Itprid2, Acot11, Ucn3

Identifier: MP:0002310
Synonyms: decreased susceptibility to fatty liver development; increased resistance to fatty liver development; increased resistance to hepatic steatosis
Parent terms: is a abnormal liver morphology
Child terms with annotated genes: decreased susceptibility to alcohol-induced hepatic steatosis (2); decreased susceptibility to diet-induced hepatic steatosis (80); decreased susceptibility to age-related hepatic steatosis (5)
